POGK (pogo transposable element derived with KRAB domain)
Homo sapiens, ChEA3, Enrichr query co-occurrence library

Content: the 300 genes that most often appear with the factor in gene lists submitted for enrichment analysis

Co-occurring genes (299):
NCOA3, BHLHE40, CTDSP2, ITM2C, HHAT, DDR2, EPRS1, TRAF3, PRNP, PXDN, KLF6, HOOK1, LRIG1, EGR1, POLR1B, HOOK2, SERPINB8, JUN, AURKB, DDIT4, AHNAK, HNRNPU, CLIC4, LAMC1, FOSL2,
PDPK1, SLC38A2, CCND1, PITRM1, MYC, FLNB, MSH6, IVNS1ABP, ATP2B4, PLPPR3, MAT2A, ATP1B1, RGS2, ZFHX3, DUSP6, THBS1, SLC2A1, CELSR1, SLC20A1, SRCAP, DPYSL2, PARP1, POLR1G, TXNIP, SLC7A5,
SOX4, BCL2, IER5, SLC38A1, ATF3, PFKFB3, HECA, SGK1, SOCS2, CDKN1A, MCM3, RCC2, FOS, VEZF1, ID3, LDLR, ALCAM, FANCA, LBR, CDK6, DST, SLC44A1, FEM1C, DNPEP, TFRC,
PBX1, GDF15, MAP4K4, PTBP1, AKT3, PKN1, UCK2, CHD6, DUSP12, LPP, NPPC, CD44, TAGLN2, CCN1, SLC25A21, GLUL, S100A10, CENPF, CCND2, SMIM29, PRKCSH, KDM5B, PIGU, ITPKB, VIM,
FMNL2, GTPBP4, CHD9, IRF2BP2, SERPINE2, CD55, CTPS1, AGO2, BTG2, PTPRF, NDRG1, ZFP36L2, PPRC1, MCM6, ZEB2, MELTF, DDX21, ID2, CAPN2, SLC7A11, MARCKSL1, DHX15, STAT1, KDM6B, MRTFA,
BTG1, CHD7, ERRFI1, ETS1, ELOVL6, BAZ1A, LGALS1, PTMA, CAMSAP2, ENO1, GNPDA1, RHOB, YWHAZ, SET, MTHFD2, ETS2, NEK7, SOAT1, HOMER2, NUCKS1, KPNB1, ZFP36L1, NAV1, PHLDA1, DDOST,
IRS1, LPAR1, SLC7A1, ACTN1, SFPQ, DUSP4, ADAMTS1, ARL4C, EPHA4, GNAS, IRS2, ITGB1, CSRP1, USP1, HSPA8, CITED2, PTP4A1, HSPH1, SYNCRIP, FADS1, ZMIZ1, SLC39A10, IGF1R, EFNB2, RRM2,
ST3GAL1, ADAR, IPO7, TUBB2A, RO60, NRIP1, MCL1, MSI2, VCAN, LONP1, H3-3B, NR4A2, NETO2, ARID5B, PPP1R15B, UHMK1, FASN, FN1, DUSP10, NFAT5, EFNA2, CAPRIN1, CEBPB, CAMK2N1, MARCKS,
ARID1A, FOXP1, MRPS12, NAMPT, DESI2, FNDC3B, KLF4, LRRC8D, TOP2A, PLK2, SGK3, ABL2, DHCR24, FZD9, HSPB1, PLXNA2, PDE4DIP, SLC12A2, EHD1, SOCS3, WNK1, PTP4A3, STK39, NFIB, EIF1,
HEATR1, LCOR, PRRC2C, NABP1, SMG7, AHCTF1, LUZP1, INSIG1, LMO4, TRIB2, HIVEP2, TNS3, NFKBIA, EPAS1, NIBAN1, PLPP3, DLEC1, TPM1, BCL6, CERS2, EEIG2, LRP8, SORT1, BCAT1, TPM4,
PIK3R1, NOTCH1, NRP1, CREB1, TGFB2, GLS2, QSER1, CSTB, CXCR4, GSN, QSOX1, SPRED1, HNRNPD, TMPO, FAM107B, MLF2, PFKP, GADD45B, PCDHB16, ZBTB20, ARHGEF2, ATP1A1, GADD45A, NUCLEOLIN, ZMAT3,
PHGDH, EZR, CREG1, KLHL24, SH3PXD2A, DUSP5, LRRFIP1, DHX9, MRPS7, IGFBP5, TRIM2, XPOT, HIVEP3, MAPKAPK2, LPIN1, DSTYK, SEPHS1, PSD3, SMAD3, ERBIN, AZIN1, EPHA2, LPGAT1, ATIC
